Organism: Caenorhabditis elegans
Source: WormEnrichr library Coexpression Predicted GO Biological Process 2018
Set type: genes predicted for the term from their co-expression with genes already linked to it

Genes (177):
mppb-1, T16G12.1, algn-8, vps-11, ech-5, skih-2, pifk-1A, cpb-1, abcf-3, kars-1, pst-1, hsp-4, pmr-1, nuo-5, imp-2, men-1, ttc-7, gck-1, haf-3, zyg-8, sart-3, uba-5, mppa-1, ints-2, hpo-29,
Y54E2A.4, gpi-1, cogc-5, nsun-2, Y45F10D.7, pab-1, mig-23, Y41D4A.4, tufm-2, fbxl-3, gop-1, sphk-1, uba-1, erm-1, oatr-1, erfa-3, epg-3, spg-7, ani-2, copa-1, pigk-1, copg-1, xpo-3, phy-2, fbf-1,
cnnm-4, golg-5, cra-1, trpp-8, ears-1, hsp-60, pph-5, clh-5, let-754, tfg-1, coq-8, cnt-1, fars-2, cdc-37, chc-1, qars-1, hecd-1, gsy-1, top-3B, nas-37, rme-8, gmps-1, wars-1, F46B6.6, agef-1,
sqv-6, gex-3, cogc-1, abce-1, gcn-1, F22G12.4, algn-7, vacl-14, srf-3, disl-2, iars-2, gly-5, nol-6, tbc-3, copd-1, ile-1, eelo-2, cars-1, erfa-1, R06F6.8, fars-1, ribo-1, rfgp-2, golg-2, sqt-2,
fem-1, egl-45, tsn-1, vars-1, vnut-1, ZK858.6, ddl-3, copb-1, atad-3, rrf-3, copb-2, gcy-12, pdi-1, cogc-4, sec-16A.1, mrps-15, bckd-1B, sec-23, farl-11, fars-3, atx-2, sti-1, mars-1, aat-4, spe-5,
hmt-1, ego-2, ppgn-1, ccct-1, psme-4, vab-19, cox-15, fkb-6, Y59C2A.2, eat-3, elo-3, vps-35, fce-1, pps-1, nhx-8, F44E7.4, Y54E10A.11, sec-31, clp-7, catp-6, ubr-1, rha-2, hsp-1, fln-1, sel-2,
nra-2, lon-3, tat-3, dhhc-7, pad-1, eef-2, cogc-6, tag-123, xpd-1, ubh-4, cul-3, haf-6, cdc-48.2, aars-1, uso-1, ppk-3, gly-3, odr-8, rpt-6, smgl-1, sdha-2, sec-61.A, vps-16, spl-1, tpst-1,
fbf-2, tars-1

Gene list: Golgi organization (GO:0007030)
